Disease: twin-to-twin transfusion syndrome
Species: Xenopus laevis
Database: Alliance of Genome Resources disease annotations
Description: A neonatal anemia that is characterized by an increased number of arteriovenous anastomoses deep in the placenta. These capillary connections occur in the cotyledon portion of the placenta. Unidirectional flow can occur in these arteriovenous anastomoses and result in shunting of blood towards one twin and away from the other when the arteriovenous anastomoses are unbalanced.
Identifier: DOID:13576
Synonyms: fetal blood loss from fetal hemorrhage into co-twin; fetal hemorrhage into co-twin; fetal transfusion syndrome; fetofetal transfusion; Fetofetal Transfusions; Fetofetal Transfusion Syndrome
Parent terms: is a neonatal anemia
Evidence codes: IEA electronic annotation

Associated genes (2):
- alb.L (albumin L homeolog): marker via orthology, IEA based on ALB (Hsa)
- alb.S (albumin S homeolog): marker via orthology, IEA based on ALB (Hsa)
